Organism: Rattus norvegicus
Source: Gene Ontology annotations
Aspect: molecular function
Evidence codes: IBA biological aspect of ancestor; IDA direct assay; IEA electronic annotation; ISO sequence orthology; ISS sequence or structural similarity

Genes annotated directly (16):
- Desi1 (desumoylating isopeptidase 1): enables, ISS; ISO
- Acot2 (acyl-CoA thioesterase 2): enables, IDA PMID:7744868; IEA
- Acot9 (acyl-CoA thioesterase 9): enables, ISO
- Cln5 (CLN5 lysosomal BMP synthase): enables, ISO
- Them4 (thioesterase superfamily member 4): enables, ISS; IBA; IEA; ISO
- Abcd3 (ATP binding cassette subfamily D member 3): enables, ISS
- Acot8 (acyl-CoA thioesterase 8): enables, ISS; ISO
- Acot7 (acyl-CoA thioesterase 7): enables, IBA; IEA; ISO
- Baat (bile acid CoA:amino acid N-acyltransferase): enables, IEA; ISO
- Pla2g6 (phospholipase A2 group VI): enables, IDA PMID:18937505; ISS; IBA; IEA; 1 more
- Hnf4a (hepatocyte nuclear factor 4, alpha): enables, IDA PMID:15870076
- Desi2 (desumoylating isopeptidase 2): enables, ISS; ISO
- Them5 (thioesterase superfamily member 5): enables, IEA; ISO
- Acot11 (acyl-CoA thioesterase 11): enables, IBA; ISO
- Mblac2 (metallo-beta-lactamase domain containing 2): enables, IEA; ISO
- Hadha (hydroxyacyl-CoA dehydrogenase trifunctional multienzyme complex subunit alpha): enables, ISO

Genes annotated directly: enables, IEA (6):
- Acaa2 (acetyl-CoA acyltransferase 2)
- Ppt1 (palmitoyl-protein thioesterase 1)
- Abcd1 (ATP binding cassette subfamily D member 1)
- Acot1 (acyl-CoA thioesterase 1)
- Ppt2 (palmitoyl-protein thioesterase 2)
- Olah (oleoyl-ACP hydrolase)

Shown not to apply (1):
- Acot8 : enables, ISO

GO term: long-chain fatty acyl-CoA hydrolase activity
Catalysis of the reaction: a long-chain fatty acyl-CoA + H2O = a long-chain fatty acid + CoA + H+. A long-chain fatty acid has an aliphatic tail containing 13 to 22 carbons.
Identifier: GO:0052816
Parent terms: is a fatty acyl-CoA hydrolase activity
